# PI3K INHIBITOR BGT226

Organism: Homo sapiens
Source: DGIdb

Targets (4):
- MTOR (mechanistic target of rapamycin kinase): inhibitor; TALC, TTD
- PIK3CA (phosphatidylinositol-4,5-bisphosphate 3-kinase catalytic subunit alpha): inhibitor; TALC
- PIK3CG (phosphatidylinositol-4,5-bisphosphate 3-kinase catalytic subunit gamma): TTD
- PTEN (phosphatase and tensin homolog): JAX-CKB
